# congenital hypomyelinating neuropathy

Organism: Homo sapiens
Source: Rat Genome Database disease ontology annotations
Evidence codes: IAGP association of genotype and phenotype; ISO sequence orthology

A neuromuscular disease characterized by fetal to infantile onset of hypotonia, areflexia, distal muscle weakness, very slow nerve conduction velocities, and delayed motor development resulting from impaired myelin formation with minimal or no evidence of demyelination.

Genes annotated directly (2):
- MPZ (myelin protein zero): IAGP from ClinVar PMID:10399750; IAGP from ClinVar PMID:25326637
- PTEN (phosphatase and tensin homolog): ISO from OMIA PMID:20952721

Further genes annotated to more specific terms (3):
- EGR2 (early growth response 2)
- CNTNAP1 (contactin associated protein 1)
- RHO (rhodopsin)

Identifier: DOID:0070678
Synonyms: CHN; congenital hypomyelination neuropathy
Parent terms: is a neuromuscular disease
Child terms with annotated genes: congenital hypomyelinating neuropathy 2 (2); congenital hypomyelinating neuropathy 3 (1); congenital hypomyelinating neuropathy 1 (3)
